Ewing sarcoma
Xenopus tropicalis, Alliance of Genome Resources disease annotations

A connective tissue cancer that has material basis in neural crest cells derives from undeveloped, undifferentiated neuroectoderm.

Identifier: DOID:3369
Synonyms: ES; Ewing's family localized tumor; Ewing's Sarcoma; Ewing's sarcoma/peripheral primitive neuroectodermal tumor; Ewing's Tumor; Ewings sarcoma
Parent terms: is a sarcoma; is a connective tissue cancer
Evidence codes: IEA electronic annotation

Associated genes (3):
- ewsr1 (EWS RNA binding protein 1): implicated via orthology, IEA based on EWSR1 (Hsa)
- kdm3a (lysine (K)-specific demethylase 3A): marker via orthology, IEA based on KDM3A (Hsa)
- grtp1 (growth hormone regulated TBC protein 1): implicated via orthology, IEA based on MSB3 (Sce), MSB4 (Sce)
